# localizations

Organism: Homo sapiens
Source: Harmonizome dataset GeneRIF Biological Term Annotations
Set type: biological term
Association: gene-biological term associations from literature-supported statements describing functions of genes
Measurement: association by literature curation

Genes (50):
ATP1A3, TFRC, PDPN, HDAC6, ABCG8, AURKB, AURKA, NELFCD, MAD2L1, NFU1, RHOA, SIRT5, CDC25C, APOBEC3H, RAN, RYR2, NELFA, NUPR1, SFTPD, DAXX, FCER2, ESR2, NELFB, VRK1, RABL6,
ICAM1, PKHD1, NELFE, NHERF1, GPA33, NHERF2, CXCL12, ABCG5, RPSA, ZBTB33, ARL13B, RANBP2, APPL1, ILF3, ATP1A1, RAP1A, TGS1, BET1, TFR2, NOXO1, ATP1A2, EMD, SLC2A1, GRK2, VRK2
